# ubiquitin activating enzyme activity

Organism: Canis lupus familiaris
Source: Gene Ontology annotations
Aspect: molecular function
Evidence codes: IBA biological aspect of ancestor; IEA electronic annotation

Catalysis of the reaction: E1 + ubiquitin + ATP--> E1-ubiquitin + AMP + PPi, where the E1-ubiquitin linkage is a thioester bond between the C-terminal glycine of Ub and a sulfhydryl side group of an E1 cysteine residue. This is the first step in a cascade of reactions in which ubiquitin is ultimately added to a protein substrate.

Genes annotated directly (4):
- UBA1 (ubiquitin like modifier activating enzyme 1): enables, IEA
- LOC119868770 (ubiquitin-like modifier-activating enzyme 1): enables, IEA; IBA
- UBA6 (ubiquitin like modifier activating enzyme 6): enables, IEA
- LOC119868744 (ubiquitin-like modifier-activating enzyme 1): enables, IEA; IBA

Identifier: GO:0004839
Parent terms: is a ubiquitin-like modifier activating enzyme activity
